Organism: Gallus gallus
Source: Gene Ontology annotations
Aspect: molecular function
Evidence codes: IEA electronic annotation

Genes annotated directly (2):
- CHST13 (carbohydrate sulfotransferase 13): enables, IEA
- CHST12 (carbohydrate sulfotransferase 12): enables, IEA

GO term: chondroitin 4-sulfotransferase activity
Catalysis of the reaction: 3'-phosphoadenosine 5'-phosphosulfate + chondroitin = adenosine 3',5'-bisphosphate + chondroitin 4'-sulfate.
Identifier: GO:0047756
Synonyms: chondroitin 4-sulphotransferase activity
Parent terms: is a chondroitin sulfotransferase activity
